Organism: Homo sapiens
Source: Harmonizome dataset GeneSigDB Published Gene Signatures
Set type: PubMedID
Association: gene-PubMedID associations by PubMedID of publication reporting gene signature
Measurement: association by data aggregation

Genes (85):
ABCB7, ALOX5, APOOL, ARMCX1, ATP11C, ATP6AP2, ATRX, CALM1, CANT1, CCDC22, CIDEB, CUL4B, DDIT4L, DHRS4L2, DOCK11, EFNB1, FTSJ1, GPKOW, HCCS, HDAC6, HMGN1P26, HNRNPH2, HUWE1, IFNGR2, IL6R,
IPCEF1, LAS1L, LTB4R, MAML3, MARCHF5, MBTPS2, MED12, MGAT4A, MORC3, MORC4, MPP1, MSN, MTMR1, NDE1, NPC2, OGFRL1, PABIR2, PDHA1, PGK1, PHB1, PHF3, PIGP, PIN4, PLP2, PQBP1,
PRDX4, PSMD10, PUDP, RAB9A, RBBP7, RBPJ, RFLNB, RNF113A, RPS6KA3, RRP1B, SCML2, SH3BGRL, SH3BP2, SH3KBP1, SIRT1, SMAGP, SOD1, SPTSSA, STAG2, STX8, TAF9B, TCEAL1, TCEAL3, TCEAL4, TLR1,
UBE2A, UBQLN2, UPF3B, USP9X, VAMP7, WASHC2C, WDR44, ZCCHC24, ZNF185, ZXDB

Gene list: 18410693-TableS11
Study: PMID:18410693
Link: http://genesigdb.org/genesigdb/signaturedetail.jsp?signatureId=18410693-TableS11
